# AZD7762

Organism: Homo sapiens
Source: DSigDB
Evidence: kinase inhibitor profiling, LINCS panel

Targets (254):
- AAK1: 1.3% of control activity at 10uM
- ABL1: 0.0% of control activity at 10uM; 4.4% of control activity at 10uM
- ABL2: 0.2% of control activity at 10uM
- ACVR1: 4.0% of control activity at 10uM
- ACVR2A: 2.2% of control activity at 10uM
- ACVR2B: 3.8% of control activity at 10uM
- AKT1 (AKT serine/threonine kinase 1): 3.2% of control activity at 10uM
- ALK: 0.1% of control activity at 10uM
- ANKK1: 1.2% of control activity at 10uM
- AURKB: 4.8% of control activity at 10uM
- AURKC: 0.7% of control activity at 10uM
- AXL: 0.0% of control activity at 10uM
- BLK: 0.0% of control activity at 10uM
- BMP2K: 0.1% of control activity at 10uM
- BMPR1B: 0.4% of control activity at 10uM
- BMPR2: 0.1% of control activity at 10uM
- BMX: 3.4% of control activity at 10uM
- BRSK1: 4.9% of control activity at 10uM
- BRSK2: 2.8% of control activity at 10uM
- BTK: 0.2% of control activity at 10uM
- CAMK1: 2.0% of control activity at 10uM
- CAMK1D: 0.2% of control activity at 10uM
- CAMK1G: 6.2% of control activity at 10uM
- CAMK2A: 3.6% of control activity at 10uM
- CAMK2D: 6.7% of control activity at 10uM
- CAMKK1: 7.0% of control activity at 10uM
- CAMKK2: 2.9% of control activity at 10uM
- CDK7: 4.9% of control activity at 10uM
- CHEK1: 0.3% of control activity at 10uM
- CHEK2: 3.8% of control activity at 10uM
- CHUK: 0.0% of control activity at 10uM
- CIT: 0.2% of control activity at 10uM
- CLK1: 1.2% of control activity at 10uM
- CLK2 (CDC like kinase 2): 0.7% of control activity at 10uM
- CLK4: 2.4% of control activity at 10uM
- CSF1R: 0.0% of control activity at 10uM
- CSK (C-terminal Src kinase): 0.1% of control activity at 10uM
- CSNK1A1: 0.5% of control activity at 10uM
- CSNK1A1L: 2.4% of control activity at 10uM
- CSNK1D: 15.0% of control activity at 10uM
- CSNK1E: 11.0% of control activity at 10uM
- CSNK1G1: 7.6% of control activity at 10uM
- CSNK1G2: 1.0% of control activity at 10uM
- CSNK1G3: 4.6% of control activity at 10uM
- CSNK2A1: 0.4% of control activity at 10uM
- CSNK2A2: 5.9% of control activity at 10uM
- DAPK1: 0.1% of control activity at 10uM
- DAPK2: 5.4% of control activity at 10uM
- DAPK3: 2.9% of control activity at 10uM
- DCLK1: 2.4% of control activity at 10uM
- DCLK2: 2.4% of control activity at 10uM
- DDR1: 10.0% of control activity at 10uM
- DDR2 (discoidin domain receptor tyrosine kinase 2): 0.0% of control activity at 10uM
- DMPK: 12.0% of control activity at 10uM
- DSTYK: 1.3% of control activity at 10uM
- DYRK1A: 0.0% of control activity at 10uM
- DYRK1B: 1.8% of control activity at 10uM
- EGFR: 0.1% of control activity at 10uM; 0.0% of control activity at 10uM; 4.6% of control activity at 10uM; 2.2% of control activity at 10uM
- EIF2AK2: 3.4% of control activity at 10uM
- EIF2AK4 (eukaryotic translation initiation factor 2 alpha kinase 4): 0.3% of control activity at 10uM
- EPHA1: 1.4% of control activity at 10uM
- EPHA2: 7.4% of control activity at 10uM
- EPHA3: 0.2% of control activity at 10uM
- EPHA4: 3.4% of control activity at 10uM
- EPHA5: 4.8% of control activity at 10uM
- EPHA6 (EPH receptor A6): 8.2% of control activity at 10uM
- EPHA7: 0.1% of control activity at 10uM
- EPHA8: 0.4% of control activity at 10uM
- EPHB1 (EPH receptor B1): 1.6% of control activity at 10uM
- EPHB2: 9.6% of control activity at 10uM
- EPHB4: 6.4% of control activity at 10uM
- ERBB2: 0.0% of control activity at 10uM
- ERBB4: 4.4% of control activity at 10uM
- FER: 0.0% of control activity at 10uM
- FES: 0.7% of control activity at 10uM
- FGFR1: 1.3% of control activity at 10uM
- FGFR2: 11.0% of control activity at 10uM
- FGFR4: 13.0% of control activity at 10uM
- FGR: 0.2% of control activity at 10uM
- FLT1: 0.1% of control activity at 10uM
- FLT3: 0.1% of control activity at 10uM; 0.0% of control activity at 10uM; 5.6% of control activity at 10uM
- FLT4: 0.0% of control activity at 10uM
- FRK: 0.7% of control activity at 10uM
- FYN: 0.1% of control activity at 10uM
- GAK: 2.9% of control activity at 10uM
- GRK1: 0.6% of control activity at 10uM
- GRK4: 0.0% of control activity at 10uM
- GRK7: 0.2% of control activity at 10uM
- HCK: 0.0% of control activity at 10uM
- HIPK1: 7.2% of control activity at 10uM
- HIPK2: 13.0% of control activity at 10uM
- HIPK3: 12.0% of control activity at 10uM
- IKBKB: 2.5% of control activity at 10uM
- IKBKE: 3.6% of control activity at 10uM
- IRAK1 (interleukin 1 receptor associated kinase 1): 0.0% of control activity at 10uM
- IRAK3: 6.4% of control activity at 10uM
- IRAK4: 0.0% of control activity at 10uM
- ITK: 0.6% of control activity at 10uM
- JAK1: 2.5% of control activity at 10uM
- JAK2: 0.0% of control activity at 10uM
- JAK3: 0.0% of control activity at 10uM
- KDR: 0.1% of control activity at 10uM
- KIT: 0.0% of control activity at 10uM; 0.4% of control activity at 10uM; 7.8% of control activity at 10uM; 0.1% of control activity at 10uM
- LATS1: 11.0% of control activity at 10uM
- LATS2: 2.0% of control activity at 10uM
- LCK: 0.0% of control activity at 10uM
- LRRK2: 4.0% of control activity at 10uM; 4.2% of control activity at 10uM
- LTK (leukocyte receptor tyrosine kinase): 0.3% of control activity at 10uM
- LYN: 0.7% of control activity at 10uM
- MAP2K1: 0.0% of control activity at 10uM
- MAP2K2: 0.0% of control activity at 10uM
- MAP2K3: 10.0% of control activity at 10uM
- MAP2K4: 2.2% of control activity at 10uM
- MAP2K5: 0.1% of control activity at 10uM
- MAP2K6: 3.8% of control activity at 10uM
- MAP3K10 (mitogen-activated protein kinase kinase kinase 10): 1.2% of control activity at 10uM
- MAP3K11: 0.0% of control activity at 10uM
- MAP3K12: 9.7% of control activity at 10uM
- MAP3K13: 7.0% of control activity at 10uM
- MAP3K19: 0.0% of control activity at 10uM
- MAP3K2: 0.0% of control activity at 10uM
- MAP3K3: 0.0% of control activity at 10uM
- MAP3K7: 0.0% of control activity at 10uM
- MAP3K9: 0.2% of control activity at 10uM
- MAP4K1: 2.0% of control activity at 10uM
- MAP4K2: 0.0% of control activity at 10uM
- MAP4K3: 0.4% of control activity at 10uM
- MAP4K4: 0.5% of control activity at 10uM
- MAP4K5: 0.4% of control activity at 10uM
- MAPKAPK2: 0.0% of control activity at 10uM
- MAPKAPK5: 0.1% of control activity at 10uM
- MARK1: 2.6% of control activity at 10uM
- MARK2: 0.9% of control activity at 10uM
- MARK3: 0.9% of control activity at 10uM
- MARK4: 2.2% of control activity at 10uM
- MAST1: 4.1% of control activity at 10uM
- MELK: 1.4% of control activity at 10uM
- MERTK: 0.1% of control activity at 10uM
- MET: 0.6% of control activity at 10uM; 4.7% of control activity at 10uM; 3.1% of control activity at 10uM
- MINK1: 1.6% of control activity at 10uM
- MKNK1: 6.0% of control activity at 10uM
- MKNK2: 0.0% of control activity at 10uM
- MST1R: 12.0% of control activity at 10uM
- MYLK: 3.3% of control activity at 10uM
- MYO3A (myosin IIIA): 4.2% of control activity at 10uM
- MYO3B: 8.2% of control activity at 10uM
- NIM1K: 13.0% of control activity at 10uM
- NTRK1: 0.0% of control activity at 10uM
- NTRK2: 0.4% of control activity at 10uM
- NTRK3: 0.2% of control activity at 10uM
- NUAK1: 0.0% of control activity at 10uM
- NUAK2: 2.2% of control activity at 10uM
- OXSR1: 0.5% of control activity at 10uM
- PAK1: 1.2% of control activity at 10uM
- PAK3: 0.5% of control activity at 10uM
- PAK4: 1.2% of control activity at 10uM
- PAK5: 0.0% of control activity at 10uM
- PAK6: 0.4% of control activity at 10uM
- PDGFRA: 0.0% of control activity at 10uM
- PDGFRB: 0.0% of control activity at 10uM
- PDPK1: 0.7% of control activity at 10uM
- PHKG1: 0.1% of control activity at 10uM
- PHKG2: 1.6% of control activity at 10uM
- PIM3: 15.0% of control activity at 10uM
- PIP4K2B: 0.2% of control activity at 10uM
- PIP5K1A: 0.0% of control activity at 10uM
- PKN1: 0.0% of control activity at 10uM
- PLK4: 0.0% of control activity at 10uM
- PRKAA1: 0.2% of control activity at 10uM
- PRKAA2: 0.4% of control activity at 10uM
- PRKACA: 1.4% of control activity at 10uM
- PRKACB: 1.8% of control activity at 10uM
- PRKCD: 0.7% of control activity at 10uM
- PRKCE: 14.0% of control activity at 10uM
- PRKCH: 1.4% of control activity at 10uM
- PRKCI: 11.0% of control activity at 10uM
- PRKCQ: 0.0% of control activity at 10uM
- PRKD1: 0.3% of control activity at 10uM
- PRKD2: 0.9% of control activity at 10uM
- PRKD3 (protein kinase D3): 2.2% of control activity at 10uM
- PRKG1: 0.8% of control activity at 10uM
- PRKG2: 0.5% of control activity at 10uM
- PRKX: 0.7% of control activity at 10uM
- PRP4K: 7.4% of control activity at 10uM
- PTK2: 0.1% of control activity at 10uM
- PTK2B: 0.6% of control activity at 10uM
- PTK6: 1.4% of control activity at 10uM
- RET: 0.0% of control activity at 10uM
- RIOK1 (RIO kinase 1): 0.4% of control activity at 10uM
- RIOK3: 0.4% of control activity at 10uM
- RIPK4 (receptor interacting serine/threonine kinase 4): 0.0% of control activity at 10uM
- ROCK1: 0.2% of control activity at 10uM
- ROCK2: 0.2% of control activity at 10uM
- ROS1 (ROS proto-oncogene 1, receptor tyrosine kinase): 2.0% of control activity at 10uM
- RPS6KA1: 1.4% of control activity at 10uM; 11.0% of control activity at 10uM
- RPS6KA2 (ribosomal protein S6 kinase A2): 1.9% of control activity at 10uM; 5.0% of control activity at 10uM
- RPS6KA3: 1.0% of control activity at 10uM
- RPS6KA4: 0.2% of control activity at 10uM; 0.4% of control activity at 10uM
- RPS6KA5 (ribosomal protein S6 kinase A5): 9.0% of control activity at 10uM
- RPS6KA6: 1.2% of control activity at 10uM; 0.3% of control activity at 10uM
- RPS6KB1: 6.4% of control activity at 10uM
- SBK1: 0.0% of control activity at 10uM
- SBK3: 0.0% of control activity at 10uM
- SIK1: 0.3% of control activity at 10uM
- SIK2: 2.6% of control activity at 10uM
- SIK3: 6.2% of control activity at 10uM
- SLC12A7: 0.2% of control activity at 10uM
- SLK: 0.1% of control activity at 10uM
- SNRK: 2.6% of control activity at 10uM
- SRC: 0.1% of control activity at 10uM
- SRMS: 0.0% of control activity at 10uM
- SRPK1: 1.4% of control activity at 10uM
- SRPK2: 4.4% of control activity at 10uM
- SRPK3: 0.6% of control activity at 10uM
- STK10 (serine/threonine kinase 10): 0.0% of control activity at 10uM
- STK11: 4.8% of control activity at 10uM
- STK17A (serine/threonine kinase 17a): 0.6% of control activity at 10uM
- STK17B (serine/threonine kinase 17b): 2.0% of control activity at 10uM
- STK24: 0.3% of control activity at 10uM
- STK25: 0.0% of control activity at 10uM
- STK26 (serine/threonine kinase 26): 0.2% of control activity at 10uM
- STK3: 0.0% of control activity at 10uM
- STK32A: 1.0% of control activity at 10uM
- STK32B: 1.0% of control activity at 10uM
- STK33: 0.0% of control activity at 10uM
- STK35: 1.1% of control activity at 10uM
- STK38: 4.0% of control activity at 10uM
- STK38L: 0.0% of control activity at 10uM
- STK39: 4.4% of control activity at 10uM
- STK4: 0.4% of control activity at 10uM
- SYK: 0.1% of control activity at 10uM
- TAOK1: 4.8% of control activity at 10uM
- TAOK3: 2.9% of control activity at 10uM
- TBK1: 4.8% of control activity at 10uM
- TEC: 0.4% of control activity at 10uM
- TESK1: 11.0% of control activity at 10uM
- TGFBR2: 2.4% of control activity at 10uM
- TIE1: 7.2% of control activity at 10uM
- TLK1: 0.9% of control activity at 10uM
- TLK2: 1.9% of control activity at 10uM
- TNIK: 0.1% of control activity at 10uM
- TNK1: 1.4% of control activity at 10uM
- TNK2: 0.9% of control activity at 10uM
- TNNI3K: 7.3% of control activity at 10uM
- TSSK1B (testis specific serine kinase 1B): 2.6% of control activity at 10uM
- TTK: 12.0% of control activity at 10uM
- TXK (TXK tyrosine kinase): 0.1% of control activity at 10uM
- TYK2: 0.0% of control activity at 10uM; 3.2% of control activity at 10uM
- TYRO3: 3.2% of control activity at 10uM
- ULK1: 0.0% of control activity at 10uM
- ULK2: 0.0% of control activity at 10uM
- ULK3: 0.0% of control activity at 10uM
- YES1: 0.2% of control activity at 10uM
- ZAP70: 0.0% of control activity at 10uM
